PROPOXYCAINE
Homo sapiens, Probes & Drugs

Targets (13):
- AMPC: biochemical pActivity 5.25
- CYP1A2 (cytochrome P450 family 1 subfamily A member 2): biochemical pActivity 4.9
- CYP2D6 (cytochrome P450 family 2 subfamily D member 6 (gene/pseudogene)): biochemical pActivity 5.7
- SCN10A (sodium voltage-gated channel alpha subunit 10): blocker; drug target
- SCN11A (sodium voltage-gated channel alpha subunit 11): blocker; drug target
- SCN1A (sodium voltage-gated channel alpha subunit 1): biochemical pActivity 4.62
- SCN2A (sodium voltage-gated channel alpha subunit 2): biochemical pActivity 4.62
- SCN3A (sodium voltage-gated channel alpha subunit 3): biochemical pActivity 4.62
- SCN4A (sodium voltage-gated channel alpha subunit 4): blocker; drug target
- SCN5A (sodium voltage-gated channel alpha subunit 5): blocker; drug target
- SCN7A (sodium voltage-gated channel alpha subunit 7): blocker; drug target
- SCN8A (sodium voltage-gated channel alpha subunit 8): blocker; drug target
- SCN9A (sodium voltage-gated channel alpha subunit 9): blocker; drug target
